Organism: Saccharomyces cerevisiae S288C
Source: Gene Ontology annotations
Aspect: molecular function
Evidence codes: IBA biological aspect of ancestor; IDA direct assay; IEA electronic annotation; IMP mutant phenotype

Genes annotated directly (16):
- MRE11 (MRX complex nuclease subunit): enables, IDA PMID:17698079
- RRM3 (DNA helicase): enables, IEA
- MSS116 (ATP-dependent RNA helicase): enables, IDA PMID:30855040
- VID22 (Vid22p): enables, IDA PMID:34871443
- RAD50 (MRX complex DNA-binding subunit): enables, IDA PMID:17698079; IBA
- DED1 (DEAD-box ATP-dependent RNA helicase DED1): enables, IDA PMID:30855040; IEA
- SLX9 (Slx9p): enables, IDA PMID:31067825
- SUB1 (chromatin-binding transcription coactivator SUB1): enables, IDA PMID:25813861
- PIF1 (DNA helicase PIF1): enables, IDA PMID:23657261; IEA
- RAP1 (DNA-binding transcription factor RAP1): enables, IDA PMID:8194531
- DBP1 (putative DEAD-box ATP-dependent RNA helicase DBP1): enables, IDA PMID:30855040; IEA
- ZUO1 (zuotin): enables, IDA (part of G-quadruplex DNA formation) PMID:32764578
- DBP2 (DEAD-box ATP-dependent RNA helicase DBP2): enables, IDA PMID:30855040
- XRS2 (Xrs2p): enables, IDA PMID:17698079
- MGS1 (ssDNA-dependent ATPase MGS1): enables, IDA PMID:32748509
- NSR1 (Nsr1p): enables, IDA (part of DNA recombination; part of chromosome organization) PMID:33106247; IMP (part of DNA recombination; part of chromosome organization) PMID:33106247

Further genes annotated to more specific terms (1):
- DNA2 (bifunctional ATP-dependent DNA helicase/ssDNA endodeoxyribonuclease DNA2)

GO term: G-quadruplex DNA binding
Binding to G-quadruplex DNA structures, in which groups of four guanines adopt a flat, cyclic Hoogsteen hydrogen-bonding arrangement known as a guanine tetrad. The stacking of guanine tetrads results in G-quadruplex DNA structures. G-quadruplex DNA can form under physiological conditions from some G-rich sequences, such as those found in telomeres, immunoglobulin switch regions, gene promoters, fragile X repeats, and the dimerization domain in the human immunodeficiency virus (HIV) genome.
Identifier: GO:0051880
Synonyms: G quadruplex DNA binding; G quartet DNA binding; G-DNA binding; G-quartet DNA binding; quadruplex DNA binding; tetraplex DNA binding
Parent terms: is a DNA binding
Child terms with annotated genes: telomeric G-quadruplex DNA binding (2)
